# intrahepatic cholestasis of pregnancy 3

Organism: Mus musculus
Source: Alliance of Genome Resources disease annotations
Evidence codes: IEA electronic annotation

An intrahepatic cholestasis of pregnancy characterized by autosomal dominant inheritance that has material basis in mutation in the ABCB4 gene on chromosome 7q21.

Associated genes (1):
- Abcb4 (ATP-binding cassette, sub-family B member 4): implicated via orthology, IEA based on ABCB4 (Hsa)

Identifier: DOID:0070229
Synonyms: ICP3; pregnancy related cholestasis 3
Parent terms: is a autosomal dominant disease; is a intrahepatic cholestasis of pregnancy
